# Regulation of NK T Cell Proliferation (GO:0051140)

Organism: Homo sapiens
Source: Enrichr library GO Biological Process 2026
Set type: genes annotated to a Gene Ontology biological process
Resource: http://www.geneontology.org/

Genes (9):
- IL12A (interleukin 12A)
- IL12B (interleukin 12B)
- IL12RB1 (interleukin 12 receptor subunit beta 1)
- IL12RB2 (interleukin 12 receptor subunit beta 2)
- IL18 (interleukin 18)
- IL23A (interleukin 23 subunit alpha)
- IL23R (interleukin 23 receptor)
- RASAL3 (RAS protein activator like 3)
- ZBTB7B (zinc finger and BTB domain containing 7B)
